# T follicular helper cell differentiation

Organism: Homo sapiens
Source: Gene Ontology annotations
Aspect: biological process
Evidence codes: IDA direct assay; IEA electronic annotation; ISS sequence or structural similarity

The process in which a relatively unspecialized T cell acquires specialized features of a mature T follicular helper cell.

Genes annotated directly (9):
- ASCL2 (achaete-scute family bHLH transcription factor 2): involved in, IEA
- FOXP1 (forkhead box P1): involved in, ISS
- GPR183 (G protein-coupled receptor 183): involved in, ISS; IEA
- ICOS (inducible T cell costimulator): involved in, IDA PMID:27135603
- ICOSLG (inducible T cell costimulator ligand): involved in, IDA PMID:24411167
- IL21 (interleukin 21): involved in, ISS; IEA
- IL6 (interleukin 6): involved in, ISS
- PIK3R1 (phosphoinositide-3-kinase regulatory subunit 1): involved in, IDA PMID:30523347
- TBK1 (TANK binding kinase 1): involved in, IDA PMID:27135603

Identifier: GO:0061470
Synonyms: T-helper follicular cell differentiation
Parent terms: is a T-helper cell differentiation; is a exhausted T cell differentiation
